GO term: asparaginase activity
Species: Candida albicans SC5314
Database: Gene Ontology annotations
Description: Catalysis of the reaction: L-asparagine + H2O = L-aspartate + NH4+.
Identifier: GO:0004067
Parent terms: is a amidase activity
Aspect: molecular function
Evidence codes: IBA biological aspect of ancestor

Genes annotated directly (1):
- CAALFM_CR10170CA (asparaginase): enables, IBA
